# DMC1 (DNA meiotic recombinase 1)

Organism: Homo sapiens
Source: TransmiR v3, ChIP-seq

Level 1: binding at a predicted promoter (84):
hsa-mir-1207, hsa-mir-6724-1, hsa-mir-1206, hsa-mir-769, hsa-mir-556, hsa-mir-7847, hsa-mir-3180-3, hsa-mir-126, hsa-mir-510, hsa-mir-3180-2, hsa-mir-6068, hsa-mir-6724-3, hsa-mir-1302-7, hsa-mir-4673, hsa-mir-3648-1, hsa-mir-101-2, hsa-mir-1247, hsa-mir-4292, hsa-mir-6511a-2, hsa-mir-4773-2, hsa-mir-6080, hsa-mir-4326, hsa-mir-5586, hsa-mir-92b, hsa-mir-6770-2,
hsa-mir-11401, hsa-mir-939, hsa-mir-486-2, hsa-mir-583, hsa-mir-4671, hsa-mir-370, hsa-mir-3648-2, hsa-mir-6765, hsa-mir-4418, hsa-mir-4745, hsa-mir-3180-4, hsa-mir-662, hsa-mir-320d-2, hsa-mir-1233-1, hsa-mir-548am, hsa-mir-4440, hsa-mir-9851, hsa-mir-6716, hsa-mir-4749, hsa-mir-4710, hsa-mir-12136, hsa-mir-551a, hsa-mir-10401, hsa-mir-2467, hsa-mir-1205,
hsa-mir-6724-2, hsa-mir-4441, hsa-mir-548aj-2, hsa-mir-6893, hsa-mir-4442, hsa-mir-4506, hsa-mir-4496, hsa-mir-3945, hsa-mir-6744, hsa-mir-330, hsa-mir-6849, hsa-mir-101-1, hsa-mir-6821, hsa-mir-4655, hsa-mir-10396a, hsa-mir-1296, hsa-mir-4674, hsa-mir-3197, hsa-mir-4654, hsa-mir-4669, hsa-mir-4535, hsa-mir-3065, hsa-mir-1234, hsa-mir-4800, hsa-mir-602,
hsa-mir-3180-1, hsa-mir-6848, hsa-mir-3202-2, hsa-mir-6807, hsa-mir-493, hsa-mir-3671, hsa-mir-3674, hsa-mir-7515, hsa-mir-2114

Level 2: binding at a promoter supported by high-throughput data (18):
- hsa-mir-1204
- hsa-mir-1273d
- hsa-mir-3177
- hsa-mir-3680-1
- hsa-mir-4422
- hsa-mir-4436b-2
- hsa-mir-4485
- hsa-mir-4688
- hsa-mir-548b
- hsa-mir-6070
- hsa-mir-6084
- hsa-mir-6511a-1
- hsa-mir-6511b-2
- hsa-mir-6770-1
- hsa-mir-6770-3
- hsa-mir-6794
- hsa-mir-6871
- hsa-mir-765
